# NR4A1 (nuclear receptor subfamily 4 group A member 1)

Organism: Homo sapiens
Source: ChEA3 tissue library, ovary
Content: genes co-expressed with the factor in samples of this tissue

Co-expressed genes (300):
FOSB, EGR3, FOS, C3orf36, SFRP5, SLCO2A1, EGR2, JUN, EGR1, HPCAL4, NPTX2, PLP1, UGP2, TNFSF11, ZFP36, SRPX, GARIN4, NR5A2, LL0XNC01-37G1.2, ARHGAP20, SEMA3A, NREP, RP11-217F16.1, SLC46A3, TCAF1,
FKBP5, PTGS2, FDX1, NPY2R, ACAN, CITED1, KLHL4, PXYLP1, KLF6, HSPB3, TECRL, DIRAS3, TAB3, ZFAND5, TMEM200A, RP1-229K20.5, PORCN, PRKAR2B, WIPF3, GASK1B, RTL9, CPM, CD99, APPL2, RDX,
NT5C1A, WI2-1896O14.1, DPYSL3, DHCR24, AQP2, RUNX2, PRKCH, TMEM229A, NOBOX, SLC47A1, KIF13B, IL6ST, ATP1A1, RP11-364B14.3, TMEM229B, MFSD6, PPP1R15B, EGR4, SORBS2, GPC1, CSDC2, ZEB2, FNDC4, ST3GAL4, HSD11B1,
FLVCR2, MCL1, ENTPD6, NECAB2, C1orf141, ZNF275, GREB1, GLDN, CTB-50E14.5, PLA2G4A, AC110754.3, PWWP3B, LINGO2, LRAT, RPL21P133, C11orf96, MAP3K5, SPHKAP, FOXO1, RP11-1113L8.2, PLEKHH1, DCAF12L2, HSD3B2, RGL1, CST2,
FLRT2, AREG, AADAC, RPL17P46, ALDH3A2, RAB20, GPC6, BMP3, FHOD3, SLC6A6, CTB-16J4.1, RP5-1055C14.6, RP11-815D16.1, ECE1, TMX4, UBE2FP1, NFKBIZ, JUNB, DUSP6, THBS4, GAPDHP74, RAPGEF4, NSG1, SRPX2, DUSP1,
STAR, ELK1, CSGALNACT1, ADORA2BP1, SDK1, SMARCA1, AMOTL1, RP11-809N8.5, ARL5AP3, BNIP3L, ZNF189, SGK1, CHST7, ME2, GSTA4, BTG2, LCN9, SYN1, MTCO1P39, ANKRD22, GATA6, RP11-9M16.3, ADAMTS9, TGM4, PPP1R15A,
FGFBP2, ELOVL5, MORF4L2, MERTK, CMKLR2, ACE2, SOCS3, ELAPOR2, HS2ST1, ACSL4, PER1, TOX2, SUN2, WASF1, PRKX, PRRG1, SMIM3, TNFAIP3, KLF4, ACSM3, SPOCD1, ACSS1, RP11-12D5.2, CMAS, NDFIP1,
MBOAT4, DCAF8L2, DPY19L3, NFIL3, SAMHD1, CUL4B, AC013461.1, TMEM150C, ADPRH, ARL6IP1, CYP51A1P2, ITPR1, KIFAP3, CTC-459F4.8, MGARP, NUDT16, PTGES, GREB1L, MTMR2, CCDC69, ARHGAP6, LDLR, PCSK6, HIF1A, HSD3BP1,
AMMECR1, PEG3, MMP19, SMC6, REPS1, GRB14, OCRL, JCAD, TFE3, ATF3, PTPRN, RAB11FIP3, GATA4, CCDC184, HSPG2, PTPRH, LACC1, PARM1, RBP1, KL, FGF12, AOC3, WDR44, MPP1, RHOB,
C1QTNF1, TET3, LPL, LRRC8C, LMBR1L, CCNL1, CCBE1, TIMP1, FOSL2, SLC4A3, RHOU, MAN1A1, LHCGR, UNC5C, ARFGAP3, BICD1P1, RP11-498D10.8, SCARB1, CRYBG1, KRTAP13-2, INHA, PKP2, MYO1B, TRPC3, MDFIC,
SMIM14, PRKCA, CHST3, TCAF1P1, PSD3, SLC19A2, NCOA1, NPR3, ALAD, CITED2, CSRNP1, AFF2, PCNX1, GK, GRAMD1B, ESYT2, GPAT3, ARHGEF6, PHF10, FKBP11, TRBJ1-6, SIMC1, NR4A2, CELA2B, WNK3,
TSPYL4, ADAMTS1, IRS2, HSD3BP2, TMEM37, ARMCX3, PTCD2P2, MRO, ABCA8, TRAJ10, CCKBR, RP11-446H18.1, GRIN2C, EAF1, SEMA6A, HDC, LRRC8A, NACAD, CRISPLD2, SERINC1, GSTM3, NELL2, RHBDD2, FUT4, MTATP6P11
